# MutLalpha complex binding

Organism: Gallus gallus
Source: Gene Ontology annotations
Aspect: molecular function
Evidence codes: IEA electronic annotation

Binding to a MutLalpha mismatch repair complex.

Genes annotated directly (5):
- ATR (ATR serine/threonine kinase): enables, IEA
- MSH2 (mutS homolog 2): contributes to, IEA
- MSH6 (mutS homolog 6): contributes to, IEA
- PCNA (proliferating cell nuclear antigen): enables, IEA
- WRN (Werner syndrome RecQ like helicase): enables, IEA

Identifier: GO:0032405
Parent terms: is a mismatch repair complex binding
